# 20459814-Table1

Organism: Homo sapiens
Source: Harmonizome dataset GeneSigDB Published Gene Signatures
Set type: PubMedID
Association: gene-PubMedID associations by PubMedID of publication reporting gene signature
Measurement: association by data aggregation

Genes (33):
C1QL1, CCN2, CHIA, COL12A1, CXCL2, CYP26B1, DMBT1, DPEP1, FABP1, FN1, GPR156, GRAP, HOXD13, IGFBP5, IGFBP7, LUM, MASP1, MMP12, MMP7, MX2, NOS2, PCDHB13, PCSK4, PDHA2, PLOD2,
S100A8, S100A9, SLC26A3, SLC30A2, SPARC, TBXT, TRPM5, ZG16

Study: PMID:20459814
Link: http://genesigdb.org/genesigdb/signaturedetail.jsp?signatureId=20459814-Table1
